Disease: Peyronie's disease
Species: Homo sapiens
Database: Rat Genome Database disease ontology annotations
Description: A condition characterized by hardening of the PENIS due to the formation of fibrous plaques on the dorsolateral aspect of the PENIS, usually involving the membrane (tunica albuginea) surrounding the erectile tissue (corpus cavernosum penis). This may eventually cause a painful deformity of the shaft or constriction of the urethra, or both.
Identifier: DOID:8616
Synonyms: fibrous cavernitides; fibrous cavernitis; induratio penis plastica; Penile Fibromatosis; penile induration; Peyronie's fibromatosis
Parent terms: is a penile disease; is a connective tissue disease
Evidence codes: EXP inferred from experiment; ISO sequence orthology

Genes annotated directly (2):
- HDAC2 (histone deacetylase 2): ISO PMID:24841412
- TGFB1 (transforming growth factor beta 1): EXP from CTD PMID:14996430
